Organism: Homo sapiens
Source: Enrichr library MAGMA Drugs and Diseases
Set type: genes mapped to variants associated with a trait
Resource: https://github.com/nybell/drugsets/tree/main/DATA/GENESETS

Genes (18):
CRMP1, HLA-B, CXCL8, DPYSL3, CSF2, HLA-DRB1, TP53, EHMT2, JUN, TNF, CTLA4, BGLAP, IL2RA, GFAP, TPO, LEP, FCGR3B, CYP7B1

Gene list: Methimazole
